MNT (MAX network transcriptional repressor)
Homo sapiens, ChEA3 tissue library, brain

Content: genes co-expressed with the factor in samples of this tissue

Co-expressed genes (300):
DPPA3P2, PHOX2A, CTAGE13P, NBPF13P, DUSP8, AKAP8L, ELAVL3, CELF5, TLCD3B, BASP1, RBFOX2, CELF3, EVL, SEZ6L2, ZMIZ2, LINGO1, PRR36, PALM, ATXN2L, LMTK3, TFAP2A, SYNGAP1, CNIH2, FBXL19, CACNG7,
CSNK1E, GS1-257G1.1, RNF44, POLR2A, WIZ, N4BP3, SBK1, SYT5, SRRM2, KDM6B, PLXNA1, GDAP1L1, LRRC4B, SF3A2, SEMA6C, PRR12, ADGRL1, CACNB3, SAMD14, NLGN2, RP11-10K17.3, APC2, KCNQ2, GRAMD1A, NSG1,
CCNI, NECTIN1, MGRN1, CBFA2T3, HNRNPA1P63, NOVA2, EPN1, WNK2, CASKIN1, CTC-232H10.1, BRSK2, ATN1, CACNB1, LRP3, ASPHD1, RAB11B, CMIP, SYNGR3, ATCAY, PRRT2, RAB11FIP3, CDK5R2, ZC3H7B, MAPRE3, INA,
AC010492.2, KHSRP, MAST1, FAM171A2, CTXN1, NSMF, STMN4, L1CAM, PPP1R9B, NRXN2, FASN, GPRASP3P1, PPFIA3, SNRNP70, MATCAP1, SCRT1, ZMIZ1, PIP5K1C, TMEM132A, NYAP1, BTBD2, NPDC1, GAL3ST2, MAPT, DYNLL2,
GSK3A, AGAP3, APBB3, GRIN2D, ATP6V0C, STRN4, PIANP, MGAT5B, LENG8, TBKBP1, DLG4, CDK16, STMN3, JAG2, VAMP2, ARHGAP33, TCP10L3, CRTC1, USF2, AP3D1, MIB2, GNAO1, AC094019.4, DLGAP4, LHFPL4,
NXPH4, MAP2K2, MYO18A, CIC, CIRBP, LPCAT4, DMPK, MAZ, FLYWCH1, RAB3A, SGSM2, CAMSAP3, PHF1, CSNK1D, IGLON5, JUND, PPIAP28, RP11-134C1.1, GDI1, UBALD1, ACAP3, ELFN2, MARK4, SHC2, RAPGEF1,
SV2A, DPF1, LIMK1, ARL8A, GRIK5, SBF1, CARM1, CCDC92, SHOX, NUMA1, CLIP3, RAI1, ATP13A2, ALOX12B, GPR45, ADGRB2, DPYSL5, BAIAP2, MLXIP, ZNF358, PLEKHM2, SREBF2, EEF2, ULK1, ARHGAP39,
PTPN23, PDZD4, HDAC5, MT-ND5, TESK1, PPP1R12C, CTIF, BRSK1, CADM3, PACS1, SEMA6B, MIDN, SCRT2, PITPNM1, PPDPF, RP11-244H18.4, SRCIN1, SYMPK, SLC25A22, B4GALNT4, PANX2, GIT1, SHANK1, PRRC2A, CACNA2D2,
KCNC3, ARRB2, RP11-456P18.2, IQSEC1, MAPK8IP1, TTYH3, KIF3C, PRMT8, CELF4, SCAF1, BAIAP3, RPRM, KIF1A, SLC25A29, TUBB2B, RP11-106M3.2, TBC1D17, BAG6, MAPKBP1, SHISA7, MAP3K10, MEGF8, SIN3B, CELSR2, MARCKSL1,
SYT7, TMEM59L, SMARCA4, SPG7, GPR162, ZDHHC22, GNAS, FBRS, KLC2, MAPK3, NT5C1A, NEURL4, SPEG, PSD, ADGRB1, DAGLA, ERF, PNMA3, TNPO2, SEPTIN3, ATXN7L3, PRKACA, GRINA, SLC66A2, RTP5,
PCBP2, GNB1, SAMD4B, TNRC6C, RGMA, U2AF2, CADM4, SSPOP, BEGAIN, DLGAP3, SLC22A17, VSTM2L, EPN3, ZNF316, PPP6R1, NGRN, NACAD, REEP2, MT-ND6, AJM1, RPL12P40, INPP5J, SKI, DIRAS1, SF1,
TLE5, TTC9B, CDC34, IRF2BPL, KIF21B, RUSC1, SLC25A23, SRRM3, MROH1, CELSR3, HDAC10, GRK2, CLSTN3, TNRC18, ASPNAT, KRTAP5-2, SCAMP5, TNK2, ASIC2, MEF2D, CEP170B, AC068491.3, ATP1A3, LTBP4, GNB2
